Gene list: Asthma
Species: Homo sapiens
Database: Enrichr library GeDiPNet 2023
Set type: genes associated with a disease
Resource: http://gedipnet.bicnirrh.res.in/

Genes (549):
ABCC4 ABCD1 ABI3BP ABTB3 ACMSD ADA ADAMTS14 ADAMTS4 ADAMTS9 ADAMTSL1 ADCY2 ADCYAP1R1 ADORA1 ADRB2 AKAP6 ALDH2 ALLC ALMS1 ALOX5 ANKS1B ANTXR1 AP1S3 AP2A2 AP3B1 AREG
ARG1 ARG2 ARHGAP24 ARHGAP31 ARRDC1 ARVCF ASXL3 ATG16L1 ATG5 ATP6V1G2-DDX39B ATPAF1 ATRN ATRNL1 ATXN2 BACH2 BBS1 BCL2 BCL2L13 BGLAP BLTP1 BNC2 BOC BRCA2 BTNL2 C4orf50
CAMK4 CARD11 CARINH CARMIL2 CASC15 CASP8 CAT CCDC167 CCDC28B CCDC33 CCDC39 CCDC40 CCDST CCHCR1 CCL11 CCL2 CCL20 CCL5 CCNO CCNT2-AS1 CCR3 CCR6 CD14 CD247 CDH17
CDHR3 CDK13 CDK2 CDKAL1 CDON CDSN CEP43 CETP CFAP298 CFAP300 CFTR CHRNA2 CLASP1 CLEC16A CLSTN1 CMYA5 COG6 COL1A1 COL5A1 COL5A2 COLEC10 COMT COX4I2 CRB1 CRIM1
CRIPTO CTNNA3 CXCL14 CYSLTR1 CYSLTR2 D2HGDH DDX39B DDX41 DENND1B DGKH DISP1 DLL1 DNAAF1 DNAAF11 DNAAF19 DNAAF2 DNAAF3 DNAAF4 DNAAF5 DNAAF6 DNAH1 DNAH11 DNAH5 DNAI1 DNAI2
DNAJB13 DNAL1 DNMT1 DOCK8 DPH1 DPP6 DRC1 DRC2 DRC4 DUBR EDN1 EEFSEC EFHC1 EFL1 EIF2S2P3 ELSPBP1 EMSY EPHA5 ERBB2 ERBB3 ERBB4 ERCC2 ETS1 EVI5 EXD1
FADS1 FADS2 FBXL20 FBXL7 FCER1G FCGR2A FER FGF8 FGFR1 FLCN FLG FLVCR1 FMC1-LUC7L2 FOXH1 FTCDNL1 GAB1 GALNT17 GAS1 GAS2L2 GATA3 GATD3 GBA3 GLB1 GLDC GLI2
GLT1D1 GNAI1 GNAS GP1BA GP1BB GP9 GPR65 GREB1 GRID1 GSDMA GSDMB GSTM1 GSTP1 GTF2H5 HAS2-AS1 HCG17 HCG18 HDAC7 HERC2 HIRA HLA-B HLA-DPA1 HLA-DPA3 HLA-DPB1 HLA-DPB2
HLA-DQA1 HLA-DQA2 HLA-DQB1 HLA-DRB1 HLA-DRB3 HLA-DRB5 HLA-DRB9 HLA-G HMOX1 HNMT HPSE2 HSD11B2 HYDIN ICAM1 ICOS ICOSLG IDS IFNL3 IKZF3 IKZF4 IL12A-AS1 IL13 IL18R1 IL18RAP IL1B
IL1R1 IL1RN IL2 IL23R IL2RA IL2RB IL33 IL33R IL4 IL4R IL5 IL6 IL6R IL7R ILDR1 IQCJ-SCHIP1 IRAG1 IRF4 IRGM ITGA8 ITGAX ITGB8 ITLN1 ITPKA ITPR3
ITSN2 JAG1 JAKMIP1 JAZF1 JMJD1C KCNE4 KCNQ5 KIAA1958 KIF11 KIF16B KIF3A KLHL5 KLK3 KRT19 KRT7 KRT7-AS KRT81 LACC1 LIFR LIG4 LINC00299 LINC00528 LINC00907 LINC01063 LINC01091
LINC01149 LINC01387 LINC01425 LINC01505 LINC01527 LINC01615 LINC01697 LINC01931 LINC01934 LINC02121 LINC02341 LINC02471 LINC02660 LPIN2 LPP LRBA LRP1B LRP2BP LRRC3C LRRC56 LRRK2 LRRK2-DT LTC4S LUC7L2 LZTR1
MANBA MAP3K14-AS1 MAP3K2-DT MAP4K4 MCIDAS MED1 MED24 MICB MIR3681HG MIR4435-2HG MLLT3 MMADHC-DT MMEL1 MMP1 MMP10 MMP9 MPP7 MPPED2-AS1 MROH3P MROH7 MROH7-TTC4 MS4A2 MSRA MST1 MTOR
MUC7 MYB MYRF NAV2 NDFIP1 NEDD4L NEK9 NFILZ NFKB2 NIPAL1 NKX2-1 NME8 NOD2 NODAL NOS1 NOS2 NOTCH4 NPSR1 NPY NQO1 NRG1 NRROS NSUN2 OAS2 ODAD1
ODAD2 ODAD3 ODAD4 OFD1 OR12D3 OR5V1 ORMDL3 OTOG OTULINL OVOL1 PARD3B PARP1 PBX2 PDE11A PDE4B PDE4D PDE7B PDZD2 PDZRN4 PEPD PEX14 PEX5 PGAP3 PGM3 PHF14
PHF19 PHF5A PIGX PIK3CD PITPNC1 PLA2G4A PLA2G7 PLAU PLEK PLEKHG4B PMEL POLI POLR2M POM121L2 POSTN PPP1R12B PPP1R3F PPP2CA PRICKLE2 PRKCA PRKCE PRKCQ PRKD1 PRKG1 PROC
PRORP PRR5L PRSS35 PSAP PSMD3 PSORS1C1 PTCH1 PTEN PTGDR2 PTGER2 PTGES PTGIR PTGS1 PTGS2 PTPN2 PTPN22 PTPRC PTPRK PUS10 PYHIN1 RAB5B RAD50 RAD51B RAPGEF6 RDUR
RERE RGS22 RIPOR2 RMI2 RNASE3 RNU1-116P RNU1-79P RNU4ATAC RORA RPGR RREB1 RSPH1 RSPH3 RSPH4A RSPH9 RTEL1 RTEL1-TNFRSF6B RUNX1 RUNX3 SAXO1 SBNO2 SCGB3A2 SCGN SCN4A SDHD
SEC24C SEMA5A SEPTIN8 SERPINB7 SH3PXD2A SHH SIK2 SIK3 SIX3 SLC16A7 SLC22A5 SLC2A10 SLC30A8 SLC4A4 SLC5A12 SLC6A12 SLC7A2 SLC8A1-AS1 SMAD3 SOCAR SOD1 SPAG1 SPATA31F3 SPATA32 SPINK5
SPRR2B SPSB1 SRP9 STAT3 STAT5B STAT6 STK36 SUFU TAGAP TALDO1 TAP2 TATDN1 TBCD TBL1XR1 TBX1 TBX21 TBXA2R TDRKH TENM3 TESPA1 TFRC TGFB1 TGIF1 TH2LCRR TIMP3
TLR1 TLR10 TLR6 TMEM258 TMEM26 TNC TNF TNFAIP8 TNFRSF11A TNFSF15 TNFSF4 TNIP1 TNS1 TRAF3 TRIM26 TRIM8 TRPA1 TSBP1 TSBP1-AS1 TSLP TSPAN8 UBAC2 UBE2QL1 UFD1 UHRF2
VAV3 VEGFA VPS13D WDPCP WDR36 XKR6 ZBTB16 ZBTB38 ZBTB39 ZBTB46 ZDHHC24 ZFPM1 ZFPM2 ZIC2 ZMIZ1 ZMYND10 ZNF311 ZNF365 ZNF432 ZNF614 ZNF618 ZNF652 ZNF841 ZPBP2
